Organism: Homo sapiens
Source: Harmonizome dataset InterPro Predicted Protein Domain Annotations
Set type: protein domain
Association: protein-protein domain associations by sequence similarity to domain signatures
Measurement: association by computational motif search

Genes (10):
- CTIF (cap binding complex dependent translation initiation factor)
- CWC22 (CWC22 spliceosome associated protein)
- EIF4G1 (eukaryotic translation initiation factor 4 gamma 1)
- EIF4G2 (eukaryotic translation initiation factor 4 gamma 2)
- EIF4G3 (eukaryotic translation initiation factor 4 gamma 3)
- MIF4GD (MIF4G domain containing)
- NCBP1 (nuclear cap binding protein subunit 1)
- NOM1 (nucleolar protein with MIF4G domain 1)
- PAIP1 (poly(A) binding protein interacting protein 1)
- UPF2 (UPF2 regulator of nonsense mediated mRNA decay)

Set: MIF4G-like, type 3
Link: https://www.ebi.ac.uk/interpro/entry/IPR003890
